PMC5358800 F1
Homo sapiens, Enrichr library PFOCR Pathways 2023

Study: PMC5358800
Set type: genes read from a pathway figure of a published paper
Resource: https://pfocr.wikipathways.org/

Genes (15):
SRSF2, STAG2, TET2, EZH2, IDH1, ASXL1, BCOR, NRAS, IDH2, PRC1, KRAS, SF3B1, ZRSR2, DNMT3A, RUNX1
